Kinase: AAK1 (AP2 associated kinase 1)
Species: Homo sapiens
Database: KEA3, STRING library
Content: functional partners from STRING

Associated proteins (1186):
A1BG-AS1, A1CF, A2ML1, A3GALT2, A4GNT, AAAS, AADAC, AADACL2, AADACL3, AADACL4, AAGAB, AAMDC, AAMP, AAR2, AARD, AARSD1, AASDH, AASS, ABCA10, ABCA3, ABCA6, ABCA9, ABCG2, ABL1, ACAN,
ACAP2, ACBD3, ACBD5, ACO1, ACO2, ACOT7, ACOT9, ACRBP, ACSL3, ACSL4, ACTA1, ACTA2, ACTB, ACTC1, ACTG1, ACTG2, ACTN1, ACTN2, ACTN3, ACTN4, ACTR2, ACTR3, ACTR3C, ADAM10, ADAMTS18,
ADAMTS19, ADAP1, ADAP2, ADCY1, ADCY10, ADCY2, ADCY3, ADCY4, ADCY5, ADCY6, ADCY7, ADCY8, ADGRA2, ADGRB3, ADRB2, AFF3, AFF4, AFTPH, AGFG1, AGO4, AGTR1, AHCTF1, AIF1L, AIMP2, AMN1,
AMPH, ANK3, ANKFY1, ANKHD1, ANKIB1, ANKRA2, ANKRD1, ANKRD10, ANKRD12, ANKRD13A, ANKRD13C, ANKRD16, ANKRD17, ANKRD18A, ANKRD18B, ANKRD2, ANKRD20A1, ANKRD20A2P, ANKRD20A3P, ANKRD20A4P, ANKRD22, ANKRD23, ANKRD27, ANKRD28, ANKRD29,
ANKRD30A, ANKRD30B, ANKRD30BL, ANKRD36, ANKRD36B, ANKRD36C, ANKRD37, ANKRD39, ANKRD42, ANKRD44, ANKRD45, ANKRD50, ANKRD52, ANKRD54, ANKRD55, ANKRD6, ANKRD62, ANKRD63, ANKRD66, ANKRD7, ANKRD9, ANKS1A, ANKS3, ANKS4B, ANKS6,
ANXA4, AP1B1, AP1G1, AP1G2, AP1M2, AP1S1, AP1S2, AP1S3, AP2A1, AP2A2, AP2B1, AP2M1, AP2S1, AP3B1, AP3B2, AP3D1, AP3S1, AP3S2, AP4B1, AP4E1, AP4S1, APBA1, APBA2, APEX1, APEX2,
APOB, APP, APPL1, ARAP2, ARF6, ARFGAP1, ARFGAP2, ARFGEF1, ARFGEF2, ARFIP1, ARHGAP12, ARHGAP21, ARHGAP24, ARHGAP27, ARHGAP29, ARHGAP45, ARHGEF12, ARHGEF18, ARHGEF2, ARID4B, ARID5B, ARL4A, ARL6IP4, ARPC1A, ARPC2,
ARPC3, ARPC4, ARPC5, ARRB1, ARRB2, ASAP2, ASB1, ASB10, ASB11, ASB12, ASB13, ASB14, ASB15, ASB16, ASB18, ASB2, ASB3, ASB4, ASB5, ASB6, ASB8, ASB9, ASGR2, ASPM, ASTN2,
ASXL2, ASZ1, ATAD2B, ATAD3C, ATCAY, ATG4A, ATG4C, ATG4D, ATP10B, ATP11A, ATP13A2, ATP13A3, ATP2B2, ATP2B4, ATP6V1B1, ATXN7L1, AURKA, AVP, AVPR2, B3GNT5, B4GALT1, B4GALT2, B4GALT3, B4GALT7, BAALC,
BAHD1, BAP1, BARD1, BAZ2B, BBS10, BBS9, BCAT1, BCL3, BCO2, BDP1, BET1L, BIN1, BIN2, BIN3, BIRC6, BLOC1S1, BLOC1S5, BSN, BTBD7, BTF3L4, BUB3, BUD23, C11orf98, C2CD4C, C2orf69,
CACNA1A, CACNB1, CACNB3, CALM1, CALM3, CALN1, CAMK1D, CAMK2D, CAMK4, CAP1, CAP2, CAPS, CAPS2, CAPSL, CASR, CAVIN4, CBL, CCDC144A, CCDC85A, CCDC88A, CCNL1, CCNL2, CCPG1, CCT5, CD3D,
CD3G, CD4, CD46, CDC42EP3, CDC45, CDC50A, CDK12, CDK13, CDK17, CDK19, CDK4, CDKN2A, CDKN2AIP, CDKN2B, CDKN2C, CDKN2D, CEP70, CFL1, CFL2, CFTR, CHD7, CHL1, CHRM2, CILK1, CLASP1,
CLEC4F, CLHC1, CLINT1, CLIP4, CLMN, CLTA, CLTB, CLTC, CLTCL1, CLVS2, CMPK1, CNBD2, CNIH2, CNNM1, CNNM2, CNNM3, CNNM4, CNOT12, CNOT6, CNOT8, CNPPD1, CNTN1, CNTN2, CNTN3, CNTN4,
CNTN5, CNTN6, CNTNAP3, COASY, COG4, COG5, COPB1, COPZ1, COTL1, CPLX2, CPSF6, CPVL, CSAG1, CSNK1D, CSNK1E, CSNK1G1, CSNK1G2, CSNK1G3, CSRNP3, CTSW, CTTN, CUL3, CYFIP1, CYFIP2, CYTIP,
DAAM1, DAAM2, DAB2, DAPK1, DAPK3, DBN1, DBNL, DBR1, DCLK1, DDI1, DDI2, DDX4, DGKA, DGKB, DGKE, DGKG, DGKQ, DHFR, DHX16, DISP3, DKC1, DMD, DMXL2, DNAJA2, DNAJA4,
DNAJC21, DNAJC25, DNAJC6, DNM1, DNM1L, DNM2, DNM3, DOCK9, DOLK, DPAGT1, DPY19L1, DPY19L2, DPY19L3, DPY19L4, DRC5, DRP2, DSP, DST, DSTN, DUSP10, DVL2, DVL3, DYRK1A, DYRK1B, DYRK2,
DYRK3, DYRK4, DYTN, E2F6, E2F7, ECPAS, EDIL3, EEA1, EFHB, EGF, EGFR, EHBP1, EHBP1L1, EIF2S1, EIF3I, ELFN2, EML4, ENTHD1, EPHA4, EPHB2, EPN1, EPN2, EPN3, EPPK1, EPS15,
EPS15L1, ERBB3, ESPN, ESPNL, ETNK1, ETNK2, EVPL, EVPLL, EYA4, FANCM, FANK1, FBLN1, FBLN2, FBXL12, FBXL13, FBXL14, FBXL15, FBXL16, FBXL17, FBXL19, FBXL22, FBXL3, FBXL4, FBXL6, FBXL7,
FBXL9P, FBXO10, FBXO11, FBXO33, FBXO36, FBXO39, FCHO1, FCHO2, FCMR, FGF22, FHDC1, FKBP15, FKBP2, FLNB, FMN1, FMN2, FMNL1, FMNL2, FMO2, FMO3, FMO4, FMO5, FMO6P, FNBP1, FNBP1L,
FOSL2, FUOM, FXR1, FYN, FZD4, GABARAPL2, GABRA1, GABRA4, GABRB2, GABRE, GABRG2, GAK, GALK2, GALNT12, GAPVD1, GAR1, GAS2, GAS2L1, GAS2L2, GAS2L3, GAS7, GBA2, GCC1, GCHFR, GDF10,
GFER, GFPT1, GFPT2, GMCL1, GMEB2, GNA12, GNPTG, GOLGA8A, GPD2, GPR15, GRB2, GRID2IP, GRM1, GRM5, GRWD1, GSE1, GSK3A, GTF2B, GTF2H1, GTF2H3, GTF2I, GTF3A, GTSE1, GUCY1A1, GUCY1A2,
GUCY1B1, GUCY2D, GUCY2F, HACD1, HCN1, HDAC11, HEATR5B, HEMK2, HGS, HIC2, HINFP, HIP1, HIP1R, HIPK1, HIPK2, HIPK3, HIVEP3, HMCN1, HMGCLL1, HNRNPA3, HNRNPD, HNRNPR, HSD17B8, HSPA12A, HSPA4,
HSPA4L, HSPA5, HSPA8, HSPA9, HSPD1, HSPH1, HTT, IGF2R, IGSF11, IL12RB2, IL4I1, IL7R, ILK, ILKAP, INF2, INPP4A, INVS, IP6K1, IP6K2, IP6K3, IPMK, IQCB1, IREB2, IRGQ, ITGB1BP2,
ITSN1, ITSN2, JAG1, JUN, KCNIP3, KDM2A, KDM2B, KIAA0319, KIAA1328, KIDINS220, KIF5A, KIFAP3, KLF11, KMT2E, KMT5A, L1CAM, LAMTOR3, LARS2, LBX2, LCP1, LDLR, LDLRAP1, LGI2, LIG1, LIG3,
LIG4, LINC02873, LINS1, LIPE, LMBRD1, LPGAT1, LPIN1, LPIN2, LPIN3, LRATD2, LRCH3, LRFN2, LRP2, LRP5, LRP5L, LRRC4C, LRRTM2, LUZP1, M6PR, MACF1, MAEA, MAF1, MAK, MAP1LC3B, MAP1LC3B2,
MAP2K3, MAP3K12, MAP3K4, MAP4K3, MAP6, MAP7D2, MAPK10, MAPK1IP1L, MAPK8IP2, MARCHF4, MARCHF6, MARK1, MAST1, MAST3, MBTPS1, MCM3AP, MCM5, MED28, MEDAG, MEF2A, MFN1, MFN2, MIB1, MIB2, MICAL1,
MICAL2, MICALL1, MON2, MPHOSPH8, MPP2, MRPL9, MRPS14, MRPS24, MRPS26, MTIF2, MX1, MX2, MXD1, MXRA7, MYD88, MYH1, MYH10, MYH11, MYH13, MYH14, MYH15, MYH2, MYH3, MYH4, MYH6,
MYH7, MYH7B, MYH8, MYH9, MYLK4, MYO10, MYO15A, MYO16, MYO18A, MYO18B, MYO19, MYO1A, MYO1B, MYO1C, MYO1D, MYO1E, MYO1F, MYO1G, MYO1H, MYO3A, MYO3B, MYO5A, MYO5B, MYO5C, MYO6,
MYO7A, MYO7B, MYO9A, MYO9B, N4BP1, N4BP2L1, NAB2, NBAS, NCAPH, NCDN, NCOR1, NCOR2, NDC1, NECAP1, NECAP2, NECTIN1, NEDD4, NEIL3, NEK1, NEK3, NEK4, NEK8, NEK9, NETO2, NEURL1,
NEURL1B, NEXMIF, NFASC, NFKB1, NFKB2, NFKBIA, NFKBIB, NFKBID, NFKBIE, NFKBIZ, NFU1, NHP2, NIPA1, NIPA2, NIPAL1, NIPAL2, NIPAL3, NIPAL4, NKPD1, NLRP2, NLRX1, NMRK1, NMRK2, NMUR2, NOL9,
NOP10, NOP56, NOS1, NOS3, NOTCH1, NPL, NPR1, NPR2, NRCAM, NRF1, NRIP2, NRIP3, NSMAF, NT5DC3, NUDT12, NUMB, NUMBL, NUP210, NUP210L, NWD1, NWD2, OCRL, OGFOD1, OGT, OPA1,
ORC2, OSCP1, P3H2, P4HA1, P4HA2, P4HA3, P4HTM, PACSIN1, PACSIN2, PACSIN3, PAK3, PANK3, PASK, PCLO, PCNA, PDE10A, PDE1B, PDE1C, PDE4B, PDE4D, PDE7A, PEX5L, PFDN2, PFDN6, PFN2,
PHACTR2, PHACTR3, PHF13, PHF20, PHF20L1, PHF23, PI4K2A, PI4K2B, PI4KB, PIAS4, PICALM, PIK3C2A, PIP4K2A, PIP4K2B, PIP5K1C, PKIG, PKN1, PKN2, PKN3, PLEC, PLEKHA7, PLEKHG5, PLEKHH3, PLK3, PLPP3,
PLPPR1, PLS1, PLS3, PNKD, POLR2A, POTEE, POTEF, POTEI, POTEJ, PPA1, PPA2, PPEF2, PPIA, PPIAL4A, PPIAL4D, PPIAL4F, PPIAL4G, PPIF, PPL, PPME1, PPP1CA, PPP1CB, PPP1CC, PPP1R18, PPP1R7,
PPP2R3A, PPP2R5E, PPP3CA, PPP3CB, PPP3CC, PPP4R3A, PPP6C, PPP6R2, PPP6R3, PRDM10, PRKAA1, PRKAB1, PRKAB2, PRKACA, PRKACB, PRKACG, PRKAG1, PRKAG2, PRKAR1A, PRKAR1B, PRKAR2A, PRKAR2B, PRKCD, PRKCE, PRKCH,
PRKCQ, PRKG1, PRKG2, PRKX, PRP4K, PRRC2C, PRRG4, PRXL2C, PSMC1, PSMD6, PSMG3, PTDSS1, PTPN12, PTPN14, PTPRB, PTPRG, PUM3, PUS10, PWWP2A, PXDN, PXYLP1, PYGB, PYGL, PYGM, QRSL1,
QSER1, RAB11A, RAB11FIP2, RAB11FIP5, RAB3IP, RAB43, RAB5A, RAB5B, RAB5C, RAB8A, RAB9A, RAB9B, RABGEF1, RAD54B, RAD54L, RADIL, RALBP1, RALGAPA1, RALGAPB, RANBP2, RASIP1, RASSF2, RBSN, REPS1, REPS2,
RFK, RFXANK, RGPD3, RGPD6, RIMBP2, RIMS1, RIMS2, RIMS3, RIMS4, RIPK4, RIPOR2, RNASEL, RNF10, RNF115, RNF125, RNF157, RNF20, RNF40, RP1, RPGR, RPIA, RPL12, RPP21, RPS12, RPS24,
RPS26, RPS27A, RPS29, RRM1, RUNDC3A, S1PR2, SAC3D1, SAG, SAMD4A, SAMD9L, SAMTOR, SCAP, SCARB2, SCD, SCD5, SCFD1, SCRN1, SCYL1, SCYL2, SEC14L5, SEC23IP, SEC24B, SEC24C, SEC24D, SEC61A2,
SERINC1, SETD5, SF3A1, SGIP1, SGPP1, SGTA, SH3GL1, SH3GL2, SH3GL3, SH3KBP1, SH3YL1, SHANK1, SHANK2, SIRT1, SIRT2, SIRT3, SIRT4, SIRT5, SIRT6, SIRT7, SKI, SLA, SLA2, SLC18A3, SLC25A26,
SLC29A1, SLC2A10, SLC2A12, SLC2A13, SLC2A6, SLC2A8, SLC35A3, SLC9A8, SLC9C2, SLF1, SLITRK1, SLITRK3, SLMAP, SLX4IP, SMAD1, SMAP1, SMAP2, SMARCA2, SMC5, SMG1, SNAP29, SNAP91, SNCAIP, SNU13, SNX18,
SNX9, SOD2, SORCS3, SPOP, SPOPL, SPTBN1, SPTBN2, SPTBN4, SRC, SRSF9, STAM, STAM2, STK16, STK17A, STK38, STK38L, STON1, STON2, STRADA, STT3A, STT3B, STX10, SUCO, SUGT1, SUPT5H,
SV2A, SV2B, SVIL, SYNE1, SYNE2, SYNJ1, SYNJ2, SYNRG, SYT1, SYT11, SYT2, SYT8, SYT9, TACR1, TAGLN3, TANC1, TANC2, TAOK1, TAOK3, TARS2, TBL1X, TBL1XR1, TCEANC2, TENT4B, TEP1,
TEX2, TF, TFRC, TGOLN2, THEMIS2, THG1L, TIA1, TK2, TLDC2, TMBIM4, TMEM94, TNRC6B, TNS2, TOGARAM1, TOGARAM2, TOM1, TOM1L1, TONSL, TOPAZ1, TOPBP1, TOX, TP53BP1, TPP2, TRAM2, TRAPPC14,
TRAPPC8, TRIL, TRIP10, TRIP12, TRMT112, TSC2, TTC39C, TTC7B, TTLL12, TUSC3, TWIST2, UBA52, UBB, UBC, UBE2D2, UBE2K, UBE3C, UBLCP1, UBQLN1, UBQLN2, UBQLN4, UBXN7, UCHL5, UHMK1, UNC45A,
UNC45B, UQCRFS1, USH1G, USH2A, USP39, USP6, UTRN, VAMP2, VAMP3, VAMP4, VAMP7, VAMP8, VAT1L, VNN2, VPS11, VPS35, VPS37C, VPS45, VPS53, VRK1, VRK2, VSTM4, WAS, WASHC2C, WASL,
WDFY1, WDFY2, WDFY3, WDFY4, WDR17, WDR38, WDR47, WDR48, WDR59, WNK1, WNT5A, WTAP, YIPF5, YWHAB, YWHAH, ZACN, ZBTB21, ZBTB24, ZBTB26, ZBTB39, ZC3H3, ZFP14, ZFP28, ZNF154, ZNF264,
ZNF417, ZNF432, ZNF490, ZNF500, ZNF587, ZNF594, ZNF606, ZNF740, ZNF782, ZNF862, ZSWIM6
